MP_DECREASED_CRANIUM_WIDTH
Mus musculus, MSigDB 2026.2.Mm, Mammalian Phenotype Ontology

having a decreased side-to-side, or lateral distance of the cranium

Exact source: MP:0008526

Members (11):
Tbx15, Eif4h, Sostdc1, Raf1, Map2k1, Trim37, Mmp14, Dym, Hmga2, Lmna, Npr2
